E2F8 (E2F transcription factor 8)
Homo sapiens, ChEA3 tissue library, adipose

Content: genes co-expressed with the factor in samples of this tissue

Co-expressed genes (300):
FOXM1, GTSE1, UBE2C, TCF19, TROAP, TYMS, KIFC1, CENPM, MKI67, PBK, CDCA8, RAD54L, CCNB2, CDCA5, MYBL2, SACK1D, CENPA, MCM4, KIF11, PLK1, RIBC2, PRC1, SPAG5, TPX2, MELK,
ZWINT, CKAP2L, PTTG1, E2F1, KIF2C, TK1, KIF4A, ANLN, CEP55, DTL, CDK1, KIF23, CDT1, ASF1B, PKMYT1, GINS2, PIMREG, HJURP, ORC1, RRM2, CDC6, TRIP13, HMMR, BUB1, PRR11,
TACC3, MCM2, FANCI, NUF2, NCAPD2, SKA3, PLK4, TOP2A, FANCA, KPNA2, NEK2, AURKA, ATAD2, UBE2T, KIF15, RAD51AP1, CDC25C, KIF20A, CENPU, ESPL1, HASPIN, NEIL3, FBXO5, RAD51, NCAPG,
LMNB1, CDC20, ERCC6L, DIAPH3, DEPDC1, TTK, SHCBP1, CCNA2, DEPDC1B, CDC45, RMI2, NUSAP1, CENPF, BLM, KIF18B, CCNB1, MCM5, TIMELESS, KIF18A, CDCA7, RUMY3, POLE2, DNMT1, DLGAP5, CENPO,
CENPK, ZWILCH, MCM10, LMNB2, TEDC2, TUBB, KIF14, DDIAS, MTFR2, ZNF367, EME1, CDCA2, ARHGAP11A, CENPE, POLA2, CDC25A, WDHD1, CDCA4, EXO1, NCAPD3, ATP5MC1P4, APOBEC3B, GPR19, ACTB, RUMY2,
INCENP, CIP2A, MAD2L1, PCNA, FEN1, PSRC1, BUB1B, MCM6, UHRF1, ZNF887P, POC1A, RACGAP1, GINS1, AC243687.1, CSE1L, GBX2, SMC4, POLQ, NCAPG2, UBE2S, CKS2, TICRR, CENPH, RFC2, LIG1,
GAPDH, BRIP1, ACRV1, KNL1, DYNC2I2, NCAPH, FANCG, CKAP2, TMSB15A, ECT2, KIF24, TEX15, CCNE2, PARPBP, MND1, CLSPN, CDC7, SMC2, TFDP1, KIF20B, STMN1, PHF19, RP11-564D11.3, RFC5, RUMY4,
CIT, HPDL, RFWD3, KIF22, RP11-381E24.1, RECQL4, GPRIN1, TMPO, RAD54B, TUBA1B, RRM1, TUBA1C, ZNF732, ENO1, FAM81A, H2AZ1, RP11-57B24.1, ASPM, ZNF488, PKM, CALR, NSD2, DBF4, PRIM1, ESCO2,
RBL1, UBA52P6, FBXO43, JPT2, WRAP53, HMGB3, CKAP5, MCM3, AC114776.1, GMNN, KNSTRN, FOSL1, C1QL4, ACOT7, MCM7, HELLS, E2F2, SPDL1, CENPW, CDKN3, ELOVL2, ADRA1D, CEP72, NRM, CDK2,
RANGAP1, STIP1, SMIM45, HOXD11, TUBB4B, LRRC59, BORA, ACTG1, CENPS-CORT, MYPN, ALYREF, ZNF730, RBBP8, GPR3, NDC80, CFL1, PFN1, SGO2, FAM111B, RMI1, HMGA1, TP73, PAICS, C1QL1, POLD1,
PHLDA2, CTPS1, E2F7, MIS18A, POLA1, SAPCD2, FANCB, JPT1, SLBP, CTD-2116N17.1, GMPS, RDM1, GANAB, RELL2, CTB-60B18.22, WNK4, CDCA7L, RNASEH2A, PLEKHN1, PSMD2, EFTUD2, MICB, TCOF1, PTBP1, CHEK1,
WDR1, GOT2, SMS, PLEK2, F12, COTL1, CCDC34, HDGF, PAFAH1B3, NUP188, CCNA1, REEP4, DLK2, PFKP, NETO2, WDR54, RFC4, CCNF, RP1-85D24.1, MSH2, SYNGR3, SSRP1, PDIA4, CERS1, SLC7A1
